# Ventricular Septal Defects

Organism: Homo sapiens
Source: DisGeNET, curated associations
Class: Congenital Abnormality

Associated genes (8):
- GATA4 (GATA binding protein 4): score 0.50; CTD; 0 papers
- NKX2-5 (NK2 homeobox 5): score 0.49; CTD; 0 papers
- SALL4 (spalt like transcription factor 4): score 0.41; CTD; 1 papers
- CITED2 (Cbp/p300 interacting transactivator with ED-rich tail 2): score 0.31; CTD; 0 papers
- IRX4 (iroquois homeobox 4): score 0.31; GENOMICS_ENGLAND; 1 papers
- EPO (erythropoietin): score 0.30; CTD; 1 papers
- PCSK5 (proprotein convertase subtilisin/kexin type 5): score 0.30; CTD; 1 papers
- YES1 (YES proto-oncogene 1, Src family tyrosine kinase): score 0.30; CTD; 1 papers

UMLS: C0018818
